Organism: Homo sapiens
Source: Gene Ontology annotations
Aspect: biological process
Evidence codes: IEA electronic annotation; ISS sequence or structural similarity

Genes annotated directly (2):
- CREB1 (cAMP responsive element binding protein 1): involved in, ISS; IEA
- CRY1 (cryptochrome circadian regulator 1): involved in, ISS; IEA

Genes annotated directly: involved in, IEA (6):
CYC1, SREBF1, CCNA2, HMGCS2, CDO1, CPS1

Further genes annotated to more specific terms (21):
- ADCY1 (adenylate cyclase 1)
- ADCY2 (adenylate cyclase 2)
- ADCY3 (adenylate cyclase 3)
- ADCY4 (adenylate cyclase 4)
- ADCY5 (adenylate cyclase 5)
- ADCY6 (adenylate cyclase 6)
- ADCY7 (adenylate cyclase 7)
- ADCY8 (adenylate cyclase 8)
- ADCY9 (adenylate cyclase 9)
- ASS1 (argininosuccinate synthase 1)
- GCG
- GCGR
- GLP1R
- GLP2R
- GNAS (GNAS complex locus)
- GOT1 (glutamic-oxaloacetic transaminase 1)
- PRKACA (protein kinase cAMP-activated catalytic subunit alpha)
- PRKAR1A (protein kinase cAMP-dependent type I regulatory subunit alpha)
- PRKAR1B (protein kinase cAMP-dependent type I regulatory subunit beta)
- PRKAR2A (protein kinase cAMP-dependent type II regulatory subunit alpha)
- PRKAR2B (protein kinase cAMP-dependent type II regulatory subunit beta)

GO term: response to glucagon
Any process that results in a change in state or activity of a cell or an organism (in terms of movement, secretion, enzyme production, gene expression, etc.) as a result of a glucagon stimulus.
Identifier: GO:0033762
Synonyms: response to glucagon stimulus
Parent terms: is a response to peptide hormone
Child terms with annotated genes: cellular response to glucagon stimulus (22)
